Organism: Rattus norvegicus
Source: miEAA, miRWalk GO mature

microRNAs (8):
- rno-miR-124-3p
- rno-miR-133a-3p
- rno-miR-133b-3p
- rno-miR-190a-5p
- rno-miR-30a-5p
- rno-miR-30c-5p
- rno-miR-338-3p
- rno-miR-383-5p

microRNA set: GO0045597 positive regulation of cell differentiation
